Phenotype: growth in exponential phase: increased
Species: Saccharomyces cerevisiae S288C
Database: Saccharomyces Genome Database phenotype annotations
Description: Growth in liquid culture during the exponential phase.
Child terms with annotated genes: growth in exponential phase: increased (glutathione) (1); growth in exponential phase: increased (sodium thiosulfate) (1)

Genes whose perturbation gives this phenotype (2):
- SNR65 (ncRNA): null, classical genetics, SD medium (basal medium), significantly improved growth in high resolution growth curve PMID:18256246
- ZNF1 (DNA-binding domain containing protein): overexpression, classical genetics, glucose (20%) PMID:34105981

Further genes annotated to more specific terms (1):
- LTV1 (ribosome biogenesis protein LTV1)
